regulation of necroptotic process (GO:0060544)
Homo sapiens, miEAA, GO Annotations indirect mature

microRNAs (276):
hsa-let-7d-5p, hsa-miR-101-3p, hsa-miR-103a-3p, hsa-miR-106a-3p, hsa-miR-106a-5p, hsa-miR-106b-5p, hsa-miR-107, hsa-miR-1200, hsa-miR-1226-5p, hsa-miR-1227-3p, hsa-miR-1236-3p, hsa-miR-1237-5p, hsa-miR-124-3p, hsa-miR-1245b-5p, hsa-miR-1249-5p, hsa-miR-1251-3p, hsa-miR-1252-5p, hsa-miR-1255a, hsa-miR-1255b-5p, hsa-miR-1256, hsa-miR-125a-5p, hsa-miR-126-5p, hsa-miR-127-5p, hsa-miR-1273h-5p, hsa-miR-1277-3p,
hsa-miR-1277-5p, hsa-miR-128-3p, hsa-miR-1303, hsa-miR-130b-3p, hsa-miR-1321, hsa-miR-1324, hsa-miR-141-3p, hsa-miR-144-3p, hsa-miR-1468-3p, hsa-miR-149-3p, hsa-miR-155-5p, hsa-miR-15a-5p, hsa-miR-15b-5p, hsa-miR-16-5p, hsa-miR-17-5p, hsa-miR-181a-5p, hsa-miR-181b-5p, hsa-miR-182-5p, hsa-miR-185-5p, hsa-miR-186-3p, hsa-miR-188-3p, hsa-miR-190a-3p, hsa-miR-191-5p, hsa-miR-1914-3p, hsa-miR-193b-5p,
hsa-miR-195-5p, hsa-miR-196a-5p, hsa-miR-197-3p, hsa-miR-19a-3p, hsa-miR-19b-3p, hsa-miR-200a-3p, hsa-miR-204-5p, hsa-miR-20a-5p, hsa-miR-20b-5p, hsa-miR-21-5p, hsa-miR-211-3p, hsa-miR-2114-3p, hsa-miR-214-5p, hsa-miR-216a-3p, hsa-miR-224-5p, hsa-miR-2682-3p, hsa-miR-26a-5p, hsa-miR-26b-5p, hsa-miR-27a-3p, hsa-miR-27b-3p, hsa-miR-296-3p, hsa-miR-302b-5p, hsa-miR-302c-5p, hsa-miR-302d-5p, hsa-miR-3065-5p,
hsa-miR-30b-3p, hsa-miR-3140-5p, hsa-miR-3142, hsa-miR-3143, hsa-miR-3148, hsa-miR-3153, hsa-miR-3154, hsa-miR-3156-3p, hsa-miR-3179, hsa-miR-3180, hsa-miR-3180-3p, hsa-miR-3184-5p, hsa-miR-3187-3p, hsa-miR-3196, hsa-miR-32-5p, hsa-miR-3200-5p, hsa-miR-3202, hsa-miR-320a-3p, hsa-miR-324-3p, hsa-miR-329-3p, hsa-miR-330-3p, hsa-miR-335-3p, hsa-miR-335-5p, hsa-miR-340-5p, hsa-miR-346,
hsa-miR-34a-5p, hsa-miR-34c-3p, hsa-miR-3529-3p, hsa-miR-3616-3p, hsa-miR-3619-3p, hsa-miR-362-3p, hsa-miR-362-5p, hsa-miR-3646, hsa-miR-3662, hsa-miR-3667-3p, hsa-miR-3681-3p, hsa-miR-3685, hsa-miR-3689a-3p, hsa-miR-3689b-3p, hsa-miR-3689c, hsa-miR-374a-5p, hsa-miR-374b-5p, hsa-miR-375-3p, hsa-miR-378a-5p, hsa-miR-380-5p, hsa-miR-384, hsa-miR-3941, hsa-miR-3944-5p, hsa-miR-423-5p, hsa-miR-424-5p,
hsa-miR-4253, hsa-miR-4270, hsa-miR-4271, hsa-miR-4287, hsa-miR-4301, hsa-miR-4306, hsa-miR-4311, hsa-miR-432-5p, hsa-miR-4435, hsa-miR-4441, hsa-miR-4469, hsa-miR-4476, hsa-miR-4488, hsa-miR-450b-5p, hsa-miR-4524a-3p, hsa-miR-4528, hsa-miR-4534, hsa-miR-4539, hsa-miR-4639-3p, hsa-miR-4644, hsa-miR-4645-3p, hsa-miR-4668-5p, hsa-miR-4682, hsa-miR-4685-3p, hsa-miR-4688,
hsa-miR-4694-3p, hsa-miR-4697-5p, hsa-miR-4698, hsa-miR-4701-5p, hsa-miR-4713-3p, hsa-miR-4713-5p, hsa-miR-4715-3p, hsa-miR-4721, hsa-miR-4724-5p, hsa-miR-4728-5p, hsa-miR-4733-5p, hsa-miR-4739, hsa-miR-4751, hsa-miR-4755-3p, hsa-miR-4756-5p, hsa-miR-4757-5p, hsa-miR-4761-3p, hsa-miR-4766-3p, hsa-miR-4768-5p, hsa-miR-4776-5p, hsa-miR-4780, hsa-miR-4785, hsa-miR-4789-5p, hsa-miR-4802-5p, hsa-miR-483-5p,
hsa-miR-485-5p, hsa-miR-486-3p, hsa-miR-488-5p, hsa-miR-497-5p, hsa-miR-500a-5p, hsa-miR-500b-5p, hsa-miR-5011-5p, hsa-miR-5093, hsa-miR-512-5p, hsa-miR-5187-5p, hsa-miR-5192, hsa-miR-5194, hsa-miR-519d-3p, hsa-miR-526b-5p, hsa-miR-541-5p, hsa-miR-543, hsa-miR-548b-3p, hsa-miR-548c-3p, hsa-miR-548e-5p, hsa-miR-548p, hsa-miR-548s, hsa-miR-5571-3p, hsa-miR-5580-3p, hsa-miR-5584-5p, hsa-miR-563,
hsa-miR-5702, hsa-miR-578, hsa-miR-581, hsa-miR-588, hsa-miR-603, hsa-miR-605-5p, hsa-miR-6079, hsa-miR-620, hsa-miR-623, hsa-miR-627-5p, hsa-miR-629-3p, hsa-miR-629-5p, hsa-miR-651-3p, hsa-miR-651-5p, hsa-miR-6515-5p, hsa-miR-656-3p, hsa-miR-659-5p, hsa-miR-668-3p, hsa-miR-671-5p, hsa-miR-6733-5p, hsa-miR-6734-5p, hsa-miR-6738-5p, hsa-miR-6739-5p, hsa-miR-6740-3p, hsa-miR-6743-5p,
hsa-miR-6744-3p, hsa-miR-6754-5p, hsa-miR-6757-3p, hsa-miR-6757-5p, hsa-miR-6779-5p, hsa-miR-6780a-5p, hsa-miR-6780b-3p, hsa-miR-6781-3p, hsa-miR-6785-5p, hsa-miR-6794-3p, hsa-miR-6796-3p, hsa-miR-6797-5p, hsa-miR-6799-5p, hsa-miR-6805-5p, hsa-miR-6816-5p, hsa-miR-6817-3p, hsa-miR-6823-3p, hsa-miR-6828-5p, hsa-miR-6833-3p, hsa-miR-6834-5p, hsa-miR-6838-5p, hsa-miR-6845-3p, hsa-miR-6862-5p, hsa-miR-6867-3p, hsa-miR-6871-5p,
hsa-miR-6873-3p, hsa-miR-6876-5p, hsa-miR-6881-3p, hsa-miR-6883-5p, hsa-miR-7-5p, hsa-miR-7106-5p, hsa-miR-7110-3p, hsa-miR-7113-3p, hsa-miR-7154-3p, hsa-miR-765, hsa-miR-7850-5p, hsa-miR-7975, hsa-miR-8065, hsa-miR-8068, hsa-miR-8081, hsa-miR-8082, hsa-miR-8485, hsa-miR-877-3p, hsa-miR-887-3p, hsa-miR-922, hsa-miR-92a-3p, hsa-miR-93-5p, hsa-miR-937-5p, hsa-miR-942-5p, hsa-miR-9500,
hsa-miR-98-5p
